Transcription factor: BCL6 (BCL6 transcription repressor)
Species: Homo sapiens
Database: ChEA3 tissue library, pancreas
Content: genes co-expressed with the factor in samples of this tissue

Co-expressed genes (300):
SPATA13 BHLHE40 SCMH1 MT-ATP8 VPS39 KLF7 SNED1 MLXIP ZNF862 KIAA1217 SPEN HIVEP2 EZH1 MTUS1 RP11-274B21.2 GPATCH8 CRTC3 LRRC37A3 POGZ MT-ND4L CAMTA2 NXF1 NANOGP5 PPP1R13B UNC5CL
KANSL1 TRAK1 ARHGEF7 CHD3 ZNF275 ETV6 ZCCHC14 IL1R1 NCOA1 BCL3 DCAF5 PPARD IL4R SYNPO KANSL3 NFKBIZ CALCOCO1 ZC3H12A TTLL3 MAN2A2 ANKHD1 TRPV6 SLC9A8 NFIC WDR19
RP11-384K6.6 SYNGAP1 ZER1 IFNAR2 KSR1 EPAS1 GORASP1 INSR PARP6 ERN1 CRIPAK ZBTB4 LIF CBLB LRRC37A2 ITSN2 RAB11FIP1P1 ADAMTS1 ARID1B RPRD2 FAM229A DMTF1 OTUD4 GTF2IP20 RASGRP3
C1R ANKRD10 ELF3 SH3PXD2A RAP1GAP AKAP13 DENND2B AFF1 LINC01347 SUSD6 NUMB PHF21A NEURL3 RP11-1277A3.2 CRTC2 C11orf96 PCGF3 IKZF4 NUP214 GABBR1 NPIPB3 SMG6 TRAF1 ZMIZ1 SLC28A3
CHD2 NKTR SOD2 CEACAM19 PER1 ZSWIM6 WHRN MEF2D SEC24B TESK1 SETD5 EP300 TNS2 FAM110C PHF12 ANKHD1-EIF4EBP3 RBBP6 KMT2C TTC21A MLLT6 MARF1 BRD10 ZSWIM4 C1S RP5-966M1.6
CBX7 TACC1 NAV1 ZNF827 CLIP3 PRDM2 FYCO1 NPIPB5 CLMN STRADA CUL9 IL7 ZFP36 LRIG1 PTPRM DAB2IP GTF2IP12 RHOQ ZNF592 ST3GAL1 SETD2 BRD4 ASH1L ATF7 PRRC2C
ATXN7 DDI1 PDE8A DVL3 RNF213 ZNF662 ECHDC2 JAK1 KMT2A ELL2 UBE2V1P1 FRY ZNF704 NAMPT PHF1 SRRM2 STAT5A TAB2 FNIP2 RP11-514P8.6 ZNF558 MAU2 VEZF1 HIVEP1 DNHD1
CPT1B BPTF FHIP2B LRRFIP1 TBC1D3L ADAMTS10 LIMK2 MTATP6P1 BEND7 MTCO3P2 CLIP1 MARK3 NDRG2 NOTCH4 BBS1 PLEKHM1 SATB1 STARD13 RAPGEF1 MYO6 ITPKC ZSWIM8 CACNA1C AGAP6 TMPRSS2
RP13-104F24.1 WDR91 NCOA6 NPIPA1 TRAF3IP2 AGAP9 DUOX2 MEF2A TSHZ2 RP11-329J18.4 MICAL3 WAC EEIG1 RP11-484D2.3 CTAGE8 TJP1 POU6F1 MAMLD1 RIPK3 SYNJ2 AP1G2 NIPBL PI4KB ASIC3 PODN
JMJD1C SOCS3 HECTD4 OAF SPRED3 STEAP4 ARHGEF40 RP11-496D1.2 ATG16L2 BAZ2B AHR CTDSP2 GABRE TP53INP2 GATAD2B RP11-274B21.1 NUMBL SPSB1 AC009060.1 FAM193A TNFAIP3 PER2 SH3GL1P3 PNPLA7 TCF4
TNS1 NPIPB4 INTS3 STAT5B TIE1 KDM5C C1RL ATN1 RHOJ MT-ND6 NCOA7 RP11-1070B7.1 ATP6V0E1P2 GCKR KATNIP AGAP5 TTC17 CTRB2 FNBP4 YTHDC1 AL023875.1 NSD3 MAPKAPK2 DNM1 RP11-927P21.9
RP11-259G18.2 TRBV29OR9-2 MAST4 SH3RF1 AAK1 STIMATE-MUSTN1 ZHX2 RP11-927P21.12 HOMER2 LTO1P1 COG7 ARHGEF5 ENG LSM3P4 GLIS3 RP11-382B18.5 RBM25 RIMKLBP1 ADCY10P1 MFSD6 RUNX1 HECTD3 TOM1L2 RNF24 ZNF266
